Gene list: abnormal heart and great vessel attachment
Species: Mus musculus (genes given as human orthologs)
Database: Harmonizome dataset MPO Gene-Phenotype Associations
Description: any anomaly in the in the position or pattern of the connection site of the heart to any of the primary vessels, including the superior vena cavae, inferior vena cavae, pulmonary artery, pulmonary veins, and aorta (Mammalian Phenotype Ontology, MP_0010425)
Link: http://www.informatics.jax.org/searches/Phat.cgi?id=MP:0010425
Set type: phenotype
Association: gene-phenotype associations from phenotyping studies of knockout mice
Measurement: association by various assays depending on phenotype

Genes (136):
TBC1D32 SUFU ADAMTS6 DVL2 PLXND1 DAAM1 PATZ1 BICC1 BMPR2 LRP1 SEC24B JUN EDN1 TMEM67 ANKS6 GJA5 TGFBR3 IFT27 DCTN5 CITED2 NTF3 PARVA ZIC3 INVS FGF19
TGFB2 SSR1 TBX1 WDPCP MGRN1 PRDM1 DRC1 PNN SOX11 SOX4 FOXJ1 SNX17 ALDH1A2 KIF7 PHC1 PITX2 AP2B1 HOXA3 NPRL3 DNAAF4 VEGFA CNTRL ROR2 DNAH5 CHRD
ACKR3 LEFTY2 ROBO1 IFT74 FGFR2 FBLN1 CC2D2A PDS5A DHRS3 SMARCA4 ATE1 NXN HSPG2 RXRA CFC1 PRICKLE1 PTK7 RERE SEMA3C PAX3 PTPN11 MEGF8 GATA4 LRP2 PCSK6
TRIP11 NRP1 MRTFB CEP290 DNAI1 ACVR2B ODAD2 PKD1 DNM2 DAW1 EDNRA SMAD7 MYH10 TFAP2A JARID2 JMJD6 GBX2 RDH10 IFT25 ADAM19 CIMAP3 DNAH11 KAT6A ZFPM2 PSKH1
VANGL2 CCDC39 ECE1 IFT88 FUZ DVL3 FOXP1 NDST1 LUZP1 HEY2 NODAL GPC3 LEFTY1 PDPN NEK8 BAZ1B HECTD1 AIP PSEN1 TAB1 LTBP1 ZBTB14 GDF1 MKS1 MMP21
IFT140 SMAD6 HHEX TLL1 CIROZ CPLANE1 CRKL PCSK5 NF1 HOXA1 FLNA
